# 19695104-AF1-3

Organism: Homo sapiens
Source: Harmonizome dataset GeneSigDB Published Gene Signatures
Set type: PubMedID
Association: gene-PubMedID associations by PubMedID of publication reporting gene signature
Measurement: association by data aggregation

Genes (8):
- BARD1 (BRCA1 associated RING domain 1)
- BRCA1 (BRCA1 DNA repair associated)
- FANCA (FA complementation group A)
- FANCC (FA complementation group C)
- FANCD2 (FA complementation group D2)
- FANCE (FA complementation group E)
- FANCF (FA complementation group F)
- FANCG (FA complementation group G)

Study: PMID:19695104
Link: http://genesigdb.org/genesigdb/signaturedetail.jsp?signatureId=19695104-AF1-3
